Relations of Homo sapiens STPG3 in curated interaction databases, through Pathway Commons

STPG3 interacts with CAMK1D (IntAct/BioGRID) [PMID 28514442, 33961781]; CLPB (BioGRID) [PMID 33961781]; HAX1 (BioGRID) [PMID 33961781]; HSPD1 (BioGRID) [PMID 33961781]; LONP1 (IntAct/BioGRID) [PMID 26186194, 28514442, 33961781]; MCCC1 (BioGRID) [PMID 33961781]; RPTOR (BioGRID) [PMID 33961781]; SARDH (BioGRID) [PMID 33961781]; TIMM13 (IntAct/BioGRID) [PMID 28514442, 33961781]; TUBA1A (BioGRID) [PMID 33961781].